Set: MP_INCREASED_SUSCEPTIBILITY_TO_BACTERIAL_INFECTION
Species: Mus musculus
Database: MSigDB 2026.2.Mm, Mammalian Phenotype Ontology
Description: greater likelihood that an organism will develop ill effects from a bacterial infection or from components of or toxins produced by bacteria
Exact source: MP:0002412

Members (281):
Pik3cg, Aim2, Morrbid, Ltb, U90926, Ash1l, Il36g, Cux1, Pon2, Lgals3, Ifngr2, Cerk, Serpine1, AW112010, Stat4, Clec4d, Gpr18, Setdb2, Tnf, Tnfrsf1b, Hsf1, Slc29a3, Itgam, Tgm6, Gkn2,
Itgad, Ubd, Usp13, Btk, Bcl6, Jam3, Gpc3, C4b, Stat1, Capg, Kptn, Cby1, Cacna2d3, Lrrc19, Adamdec1, Padi4, Nlrc4, H2-T23, Cybb, C5ar1, Il10, Trim38, Itgb2, Fpr1, Fcgr1,
Tlr2, Hnrnpd, Il27ra, Sh3bp2, Crtam, C3, St6gal1, Pdlim2, Pml, Cd209d, Siglec1, Nfkbia, Cxcr2, Nfkb1, Gbp5, Asgr1, Nr1h3, Tfeb, Smpd1, Ncr1, Elane, Mptx2, Trim41, Asgr2, Sp140,
Irgm1, Ncoa3, Gbp2b, Ace2, Lcp1, Adamts13, Ptx3, Vsig4, Il1b, Ccr5, Scd1, Muc5b, Pla2g7, Cyba, Gsdma, E2f4, Cfb, Fcna, C1qa, Cdh1, Zfp292, Cx3cr1, H2-M3, Msr1, Tnfrsf1a,
Vwf, Dapp1, Irf4, Jak3, Cfd, Sftpa1, Cd82, Clec12a, Plaur, Rag2, Mir146, Dclre1a, Trim8, Oca2, Coq6, Atg16l1, Slamf6, Il17b, Ifne, Fes, Lta, Slc11a1, Tlr12, Tnfsf12, Cav1,
Kif1c, Rasa4, Gpr15, Nr1h2, Cd209b, Slc12a2, Il22, Hc, Umod, Kmt2e, Rhbdf2, Itgax, Gsta4, Rorc, Cyrib, Lyst, Tfpi2, Cd36, Car2, Pklr, H2-DMa, Mir155, Ikzf1, Pik3r1, Il17a,
Grn, Clec4b1, Gbp7, Fas, Ifngr1, Clic4, Cblif, Cr2, Relb, 1700016L21Rik, Ank1, Cebpb, Cftr, Cd47, Adh5, Nod2, Hps5, Prkce, Marco, Csf2, Pigr, Mmp8, Spib, Psmb10, Hamp,
Fbxo7, Il23a, Stk38, Trpm2, Cd274, Myd88, Adcyap1r1, Stard13, Irak4, Gpr31b, Atf2, Cebpe, Selp, Lrig1, Rel, Il12b, Lbp, Plac8, Trpv2, Inava, Mmp3, Il17f, Fos, Ly96, Olfm4,
Ifit2, Raph1, Ahr, Nos3, Zg16, Upk1a, G6pc3, Tom1l2, Ticam1, Mapkapk2, Hrh1, Tlr4, Slpi, Dusp1, Ifnar1, Tbk1, Trpv3, Snx8, Pglyrp1, Ifng, Aicda, Tpsb2, Znfx1, Fcnb, Ccr2,
Cd40, Spp1, Il6, Defb3, Naip5, Marchf2, Mst1r, Defb1, Slfn2, Bcl3, Tmem268, Tlr1, Trp73, Usp18, Prf1, Pilra, Cxcl15, Pias1, Dmp1, Ncf4, Slamf8, Rif1, Lif, Nos2, Lao1,
Bcl10, Camp, Yod1, Bpifa1, Map2k3, Il17re, Cd1d1, Spta1, Chrna3, Card9, Jchain, Il18, Fcmr, Fasl, Csf3, Cd5l, Fgg, Copg1, Lcn2, Tlr5, Serpinb1a, Spns2, Il1r1, Unc93b1, Rac2,
Apcs, Sele, Tirap, Tradd, Mmp10, Jdp2
